# centriole replication

Organism: Danio rerio
Source: ZFIN single-gene phenotypes, by affected structure or process
Aspect: biological process

The cell cycle process in which a daughter centriole is formed perpendicular to an existing centriole. An immature centriole contains a ninefold radially symmetric array of single microtubules; mature centrioles consist of a radial array of nine microtubule triplets, doublets, or singlets depending upon the species and cell type. Duplicated centrioles also become the ciliary basal body in cells that form cilia during G0.

Genes whose perturbation gives this phenotype (1):
- sass6 (SAS-6 centriolar assembly protein): (disrupted) sass6<p37mfa/p37mfa> (AB/TU) ZDB-PUB-071029-7

Identifier: GO:0007099
Synonyms: centriole duplication
Parent terms: is a cell cycle process; is a centriole assembly; part of centrosome duplication
